exon-exon junction complex disassembly
Caenorhabditis elegans, Gene Ontology annotations

The disaggregation of an exon-exon junction complex into its constituent components.

Identifier: GO:1903259
Synonyms: EJC disassembly
Parent terms: is a protein-containing complex disassembly
Aspect: biological process
Evidence codes: IBA biological aspect of ancestor; IEA electronic annotation

Genes annotated directly (1):
- T20G5.9 (Partner of Y14 and mago): involved in, IEA; IBA
